Long non-coding RNAs (part 1 of 3)
Homo sapiens, HGNC gene groups

Long non-coding RNAs are defined as any genes that produce transcripts of over 200 nucleotides in length which do not appear to be translated. Wherever possible, the HGNC names these genes based on a key function or characteristic of the encoded RNA. Where no other information is available at the time of naming, we assign a systematic nomenclature as shown in the gene subgroups below. References: PMID:32090359, PMID:35880706.

Identifier: HGNC group 788
Parent terms: subgroup of Non-coding RNAs
Child terms with annotated genes: MicroRNA non-coding host genes (MIR#HG) (101); Small nucleolar RNA non-coding host genes (SNHG) (37); Long intergenic non-protein coding RNAs (LINC) (2379); Antisense RNAs (2698); Overlapping transcripts (25); Intronic transcripts (136); Divergent transcripts (701); Long non-coding RNAs with non-systematic symbols (529); Long non-coding RNAs with FAM root symbol (FAM) (101)

MicroRNA non-coding host genes (MIR#HG) (101):
- CARMN (cardiac mesoderm enhancer-associated non-coding RNA)
- DANCR (differentiation antagonizing non-protein coding RNA)
- H19 (H19 imprinted maternally expressed transcript)
- LINC-PINT (long independently transcribed non-coding RNA, p53 induced transcript)
- MEG3 (maternally expressed 3)
- MEG8 (maternally expressed 8, small nucleolar RNA host gene)
- MIR1-1HG (MIR1-1 host gene)
- MIR100HG (mir-100-let-7a-2-mir-125b-1 cluster host gene)
- MIR106AHG (miR-106a-363 cluster host gene)
- MIR122HG (MIR122 host gene)
- MIR124-1HG (MIR124-1 host gene)
- MIR124-2HG (MIR124-2 host gene)
- MIR1302-2HG (MIR1302-2 host gene)
- MIR1302-9HG (MIR1302-9 host gene)
- MIR130AHG (MIR130A host gene)
- MIR133A1HG (MIR133A1 host gene)
- MIR137HG (MIR137 host gene)
- MIR142HG (MIR142 host gene)
- MIR155HG (MIR155 host gene)
- MIR17HG (miR-17-92a-1 cluster host gene)
- MIR181A1HG (MIR181A1 host gene)
- MIR181A2HG (MIR181A2 host gene)
- MIR1915HG (MIR1915 host gene)
- MIR193BHG (MIR193b-365a host gene)
- MIR194-2HG (MIR194-2 host gene)
- MIR200BHG (MIR200B, MIR200A and MIR429 host gene)
- MIR200CHG (MIR200C and MIR141 host gene)
- MIR202HG (MIR202 host gene)
- MIR2052HG (MIR2052 host gene)
- MIR205HG (MIR205 host gene)
- MIR210HG (MIR210 host gene)
- MIR2113HG (MIR2113 host gene)
- MIR2117HG (MIR2117 host gene)
- MIR217HG (MIR217 host gene)
- MIR219A2HG (MIR219A2 host gene)
- MIR222HG (miR222/221 cluster host gene)
- MIR223HG (MIR223 host gene)
- MIR22HG (MIR22 host gene)
- MIR23AHG (miR-23a/27a/24-2 cluster host gene)
- MIR29B2CHG (MIR29B2 and MIR29C host gene)
- MIR302CHG (miR-302/367 cluster host gene)
- MIR30DHG (MIR30D and MIR30B host gene)
- MIR3142HG (MIR3142 host gene)
- MIR3147HG (MIR3147 host gene)
- MIR3150BHG (MIR3150B host gene)
- MIR3171HG (MIR3171 host gene)
- MIR31HG (MIR31 host gene)
- MIR325HG (MIR325 host gene)
- MIR34AHG (MIR34A host gene)
- MIR34BHG (MIR34B and MIR34C host gene)
- MIR3659HG (MIR3659 host gene)
- MIR365BHG (MIR365B and MIR4725 host gene)
- MIR3660HG (MIR3660 host gene)
- MIR3663HG (MIR3663 host gene)
- MIR3667HG (MIR3667 host gene)
- MIR3677HG (MIR3677 and MIR940 host gene)
- MIR3681HG (MIR3681 host gene)
- MIR378D2HG (MIR378D2 host gene)
- MIR381HG (MIR381 host gene)
- MIR3936HG (MIR3936 host gene)
- MIR3945HG (MIR3945 host gene)
- MIR3976HG (MIR3976 host gene)
- MIR4277HG (MIR4277 host gene)
- MIR4280HG (MIR4280 host gene)
- MIR4290HG (MIR4290 host gene)
- MIR4300HG (MIR4300 host gene)
- MIR4307HG (MIR4307 host gene)
- MIR4422HG (MIR4422 host gene)
- MIR4432HG (MIR4432 host gene)
- MIR4435-2HG (MIR4435-2 host gene)
- MIR4453HG (MIR4453 host gene)
- MIR4458HG (MIR4458 host gene)
- MIR4500HG (MIR4500 host gene)
- MIR4527HG (MIR4527 host gene)
- MIR4713HG (MIR4713 host gene)
- MIR4733HG (MIR4733 host gene)
- MIR493HG (MIR493 cluster host gene)
- MIR497HG (mir-497-195 cluster host gene)
- MIR503HG (MIR503 host gene)
- MIR548A1HG (MIR548A1 host gene)
- MIR548BAHG (MIR548BA host gene)
- MIR548XHG (MIR548X host gene)
- MIR550A3HG (MIR550A3 host gene)
- MIR5689HG (MIR5689 host gene)
- MIR570HG (MIR570 host gene)
- MIR600HG (MIR600 host gene)
- MIR646HG (MIR646 host gene)
- MIR663AHG (MIR663A host gene)
- MIR670HG (MIR670 host gene)
- MIR7-3HG (MIR7-3 host gene)
- MIR762HG (MIR762 host gene)
- MIR9-1HG (MIR9-1 host gene)
- MIR9-2HG (MIR9-2 host gene)
- MIR9-3HG (MIR9-3 host gene)
- MIR924HG (MIR924 host gene)
- MIR99AHG (mir-99a-let-7c cluster host gene)
- MIRLET7A1HG (miRlet-7a-1/let-7f-1/let-7d cluster host gene)
- MIRLET7BHG (MIRLET7B and MIRLET7A3 host gene)
- MIRLET7IHG (MIRLET7I host gene)
- NEAT1 (nuclear paraspeckle assembly transcript 1)
- PVT1 (Pvt1 oncogene)

Small nucleolar RNA non-coding host genes (SNHG) (37):
- SNHG18 (small nucleolar RNA host gene 18)
- SNHG25 (small nucleolar RNA host gene 25)
- SNHG33 (small nucleolar RNA host gene 33)
- SNHG19 (small nucleolar RNA host gene 19)
- SNHG9 (small nucleolar RNA host gene 9)
- SNHG1 (small nucleolar RNA host gene 1)
- SNHG20 (small nucleolar RNA host gene 20)
- SNHG10 (small nucleolar RNA host gene 10)
- SNHG22 (small nucleolar RNA host gene 22)
- RPL32P3 (ribosomal protein L32 pseudogene 3)
- MEG8 (maternally expressed 8, small nucleolar RNA host gene)
- SNHG8 (small nucleolar RNA host gene 8)
- ZFAS1 (ZNFX1 antisense RNA 1)
- GAS5 (growth arrest specific 5)
- SNHG21 (small nucleolar RNA host gene 21)
- SNHG5 (small nucleolar RNA host gene 5)
- SNHG31 (small nucleolar RNA host gene 31)
- SNHG14 (small nucleolar RNA host gene 14)
- SNHG17 (small nucleolar RNA host gene 17)
- SNHG30 (small nucleolar RNA host gene 30)
- SNHG12 (small nucleolar RNA host gene 12)
- SNHG27 (small nucleolar RNA host gene 27)
- SNHG16 (small nucleolar RNA host gene 16)
- SNHG11 (small nucleolar RNA host gene 11)
- SNHG7 (small nucleolar RNA host gene 7)
- DANCR (differentiation antagonizing non-protein coding RNA)
- SNHG28 (small nucleolar RNA host gene 28)
- SNHG32 (small nucleolar RNA host gene 32)
- EPB41L4A-AS1 (EPB41L4A antisense RNA 1)
- CCT6A2P (chaperonin containing TCP1 family member 6A2, pseudogene)
- SNHG26 (small nucleolar RNA host gene 26)
- SNHG4 (small nucleolar RNA host gene 4)
- SNHG29 (small nucleolar RNA host gene 29)
- SNHG15 (small nucleolar RNA host gene 15)
- SNHG6 (small nucleolar RNA host gene 6)
- SNHG3 (small nucleolar RNA host gene 3)
- CCT6A3P (chaperonin containing TCP1 family member 6A3, pseudogene)

Long intergenic non-protein coding RNAs (LINC) (2379):
LINC00028, LINC00029, LINC00051, LINC00052, LINC00092, LINC00102, LINC00106, LINC00111, LINC00112, LINC00113, LINC00114, LINC00115, LINC00158, LINC00159, LINC00160, LINC00161, LINC00163, LINC00165, LINC00173, LINC00174, LINC00184, LINC00189, LINC00200, LINC00205, LINC00207,
LINC00208, LINC00210, LINC00216, LINC00221, LINC00222, LINC00226, LINC00229, LINC00235, LINC00237, LINC00239, LINC00240, LINC00242, LINC00243, LINC00244, LINC00251, LINC00254, LINC00260, LINC00261, LINC00265, LINC00269, LINC00272, LINC00273, LINC00276, LINC00278, LINC00279,
LINC00280, LINC00290, LINC00293, LINC00294, LINC00297, LINC00299, LINC00301, LINC00303, LINC00304, LINC00305, LINC00307, LINC00308, LINC00309, LINC00310, LINC00311, LINC00312, LINC00313, LINC00314, LINC00315, LINC00316, LINC00317, LINC00319, LINC00320, LINC00322, LINC00323,
LINC00324, LINC00326, LINC00327, LINC00328, LINC00330, LINC00331, LINC00332, LINC00333, LINC00334, LINC00336, LINC00339, LINC00342, LINC00343, LINC00345, LINC00347, LINC00348, LINC00349, LINC00351, LINC00352, LINC00353, LINC00354, LINC00355, LINC00358, LINC00359, LINC00362,
LINC00363, LINC00364, LINC00365, LINC00366, LINC00367, LINC00368, LINC00370, LINC00373, LINC00374, LINC00375, LINC00376, LINC00377, LINC00378, LINC00379, LINC00380, LINC00382, LINC00383, LINC00384, LINC00385, LINC00387, LINC00388, LINC00390, LINC00391, LINC00392, LINC00393,
LINC00395, LINC00396, LINC00397, LINC00398, LINC00399, LINC00400, LINC00402, LINC00404, LINC00408, LINC00410, LINC00411, LINC00412, LINC00415, LINC00421, LINC00423, LINC00424, LINC00426, LINC00427, LINC00428, LINC00430, LINC00431, LINC00433, LINC00434, LINC00437, LINC00440,
LINC00442, LINC00445, LINC00446, LINC00448, LINC00452, LINC00454, LINC00456, LINC00457, LINC00458, LINC00459, LINC00460, LINC00462, LINC00463, LINC00466, LINC00467, LINC00469, LINC00470, LINC00471, LINC00472, LINC00473, LINC00474, LINC00475, LINC00477, LINC00479, LINC00482,
LINC00484, LINC00485, LINC00486, LINC00487, LINC00488, LINC00489, LINC00491, LINC00492, LINC00494, LINC00498, LINC00499, LINC00501, LINC00502, LINC00504, LINC00506, LINC00507, LINC00508, LINC00511, LINC00513, LINC00515, LINC00517, LINC00518, LINC00519, LINC00520, LINC00523,
LINC00524, LINC00525, LINC00526, LINC00528, LINC00529, LINC00533, LINC00534, LINC00536, LINC00537, LINC00538, LINC00539, LINC00540, LINC00543, LINC00544, LINC00547, LINC00548, LINC00550, LINC00552, LINC00554, LINC00555, LINC00556, LINC00557, LINC00558, LINC00559, LINC00561,
LINC00562, LINC00563, LINC00564, LINC00566, LINC00567, LINC00570, LINC00571, LINC00572, LINC00574, LINC00575, LINC00578, LINC00581, LINC00582, LINC00583, LINC00587, LINC00588, LINC00589, LINC00592, LINC00593, LINC00595, LINC00596, LINC00597, LINC00598, LINC00601, LINC00602,
LINC00603, LINC00604, LINC00605, LINC00606, LINC00607, LINC00608, LINC00609, LINC00612, LINC00613, LINC00615, LINC00616, LINC00618, LINC00619, LINC00620, LINC00621, LINC00622, LINC00623, LINC00624, LINC00626, LINC00628, LINC00629, LINC00630, LINC00632, LINC00635, LINC00636,
LINC00639, LINC00640, LINC00641, LINC00642, LINC00644, LINC00645, LINC00648, LINC00649, LINC00652, LINC00654, LINC00656, LINC00658, LINC00659, LINC00661, LINC00662, LINC00663, LINC00664, LINC00665, LINC00667, LINC00668, LINC00670, LINC00671, LINC00673, LINC00674, LINC00676,
LINC00677, LINC00678, LINC00680, LINC00681, LINC00682, LINC00685, LINC00686, LINC00687, LINC00689, LINC00690, LINC00691, LINC00692, LINC00693, LINC00696, LINC00698, LINC00700, LINC00701, LINC00702, LINC00703, LINC00705, LINC00706, LINC00708, LINC00709, LINC00710, LINC00824,
LINC00836, LINC00837, LINC00838, LINC00839, LINC00840, LINC00841, LINC00842, LINC00844, LINC00845, LINC00847, LINC00850, LINC00851, LINC00852, LINC00853, LINC00856, LINC00857, LINC00858, LINC00861, LINC00862, LINC00863, LINC00865, LINC00867, LINC00868, LINC00869, LINC00870,
LINC00871, LINC00877, LINC00879, LINC00880, LINC00881, LINC00882, LINC00885, LINC00886, LINC00887, LINC00891, LINC00892, LINC00895, LINC00896, LINC00898, LINC00899, LINC00900, LINC00901, LINC00903, LINC00904, LINC00905, LINC00906, LINC00907, LINC00908, LINC00910, LINC00911,
LINC00917, LINC00919, LINC00920, LINC00921, LINC00922, LINC00923, LINC00924, LINC00926, LINC00927, LINC00928, LINC00929, LINC00930, LINC00933, LINC00934, LINC00937, LINC00938, LINC00939, LINC00940, LINC00941, LINC00942, LINC00943, LINC00944, LINC00945, LINC00951, LINC00954,
LINC00955, LINC00957, LINC00958, LINC00960, LINC00963, LINC00964, LINC00965, LINC00967, LINC00968, LINC00970, LINC00971, LINC00972, LINC00973, LINC00974, LINC00976, LINC00977, LINC00987, LINC00989, LINC00992, LINC00993, LINC00994, LINC00996, LINC00997, LINC00999, LINC01000,
LINC01001, LINC01002, LINC01003, LINC01005, LINC01007, LINC01010, LINC01011, LINC01012, LINC01013, LINC01014, LINC01015, LINC01016, LINC01018, LINC01019, LINC01020, LINC01022, LINC01023, LINC01028, LINC01029, LINC01030, LINC01031, LINC01033, LINC01034, LINC01035, LINC01036,
LINC01037, LINC01038, LINC01039, LINC01040, LINC01043, LINC01044, LINC01046, LINC01047, LINC01048, LINC01049, LINC01050, LINC01052, LINC01053, LINC01054, LINC01055, LINC01056, LINC01058, LINC01060, LINC01061, LINC01063, LINC01065, LINC01066, LINC01067, LINC01068, LINC01069,
LINC01070, LINC01072, LINC01074, LINC01075, LINC01076, LINC01077, LINC01078, LINC01079, LINC01080, LINC01081, LINC01082, LINC01085, LINC01087, LINC01088, LINC01089, LINC01090, LINC01091, LINC01093, LINC01094, LINC01095, LINC01096, LINC01097, LINC01098, LINC01099, LINC01100,
LINC01101, LINC01102, LINC01103, LINC01104, LINC01106, LINC01107, LINC01108, LINC01109, LINC01111, LINC01115, LINC01116, LINC01117, LINC01118, LINC01119, LINC01120, LINC01121, LINC01122, LINC01123, LINC01124, LINC01126, LINC01127, LINC01128, LINC01132, LINC01133, LINC01134,
LINC01138, LINC01139, LINC01140, LINC01141, LINC01142, LINC01143, LINC01144, LINC01145, LINC01147, LINC01148, LINC01149, LINC01150, LINC01151, LINC01152, LINC01153, LINC01157, LINC01159, LINC01160, LINC01162, LINC01163, LINC01164, LINC01165, LINC01166, LINC01168, LINC01169,
LINC01170, LINC01173, LINC01176, LINC01177, LINC01179, LINC01180, LINC01181, LINC01182, LINC01186, LINC01187, LINC01189, LINC01191, LINC01192, LINC01193, LINC01194, LINC01195, LINC01198, LINC01201, LINC01202, LINC01203, LINC01204, LINC01205, LINC01206, LINC01208, LINC01209,
LINC01210, LINC01213, LINC01214, LINC01215, LINC01216, LINC01217, LINC01218, LINC01219, LINC01220, LINC01221, LINC01222, LINC01224, LINC01226, LINC01227, LINC01228, LINC01229, LINC01231, LINC01232, LINC01233, LINC01234, LINC01235, LINC01237, LINC01239, LINC01241, LINC01242,
LINC01243, LINC01246, LINC01247, LINC01248, LINC01249, LINC01250, LINC01252, LINC01254, LINC01255, LINC01256, LINC01257, LINC01258, LINC01259, LINC01262, LINC01264, LINC01265, LINC01266, LINC01267, LINC01269, LINC01270, LINC01271, LINC01273, LINC01275, LINC01276, LINC01277,
LINC01278, LINC01280, LINC01281, LINC01282, LINC01283, LINC01284, LINC01285, LINC01287, LINC01288, LINC01289, LINC01290, LINC01291, LINC01297, LINC01298, LINC01299, LINC01300, LINC01301, LINC01303, LINC01304, LINC01305, LINC01307, LINC01309, LINC01310, LINC01311, LINC01312,
LINC01315, LINC01317, LINC01318, LINC01320, LINC01322, LINC01324, LINC01326, LINC01327, LINC01331, LINC01333, LINC01337, LINC01338, LINC01339, LINC01340, LINC01341, LINC01342, LINC01343, LINC01344, LINC01345, LINC01346, LINC01347, LINC01348, LINC01349, LINC01350, LINC01352,
LINC01353, LINC01354, LINC01355, LINC01356, LINC01359, LINC01360, LINC01361, LINC01362, LINC01363, LINC01364, LINC01365, LINC01366, LINC01370, LINC01372, LINC01375, LINC01376, LINC01377, LINC01378, LINC01381, LINC01385, LINC01386, LINC01387, LINC01388, LINC01389, LINC01391,
LINC01392, LINC01393, LINC01395, LINC01396, LINC01397, LINC01398, LINC01399, LINC01400, LINC01402, LINC01404, LINC01409, LINC01410, LINC01411, LINC01412, LINC01413, LINC01414, LINC01415, LINC01416, LINC01418, LINC01419, LINC01422, LINC01423, LINC01424, LINC01425, LINC01426,
LINC01427, LINC01428, LINC01429, LINC01430, LINC01431, LINC01432, LINC01433, LINC01435, LINC01436, LINC01438, LINC01440, LINC01441, LINC01442, LINC01443, LINC01444, LINC01445, LINC01446, LINC01447, LINC01448, LINC01449, LINC01450, LINC01451, LINC01455, LINC01456, LINC01460,
LINC01461, LINC01465, LINC01467, LINC01470, LINC01471, LINC01472, LINC01473, LINC01474, LINC01475, LINC01476, LINC01477, LINC01478, LINC01479, LINC01480, LINC01482, LINC01483, LINC01484, LINC01485, LINC01486, LINC01487, LINC01488, LINC01489, LINC01490, LINC01491, LINC01492,
LINC01493, LINC01495, LINC01496, LINC01497, LINC01498, LINC01499, LINC01500, LINC01501, LINC01502, LINC01503, LINC01504, LINC01505, LINC01506, LINC01507, LINC01508, LINC01509, LINC01511, LINC01512, LINC01514, LINC01515, LINC01516, LINC01517, LINC01518, LINC01519, LINC01520,
LINC01521, LINC01522, LINC01523, LINC01524, LINC01525, LINC01526, LINC01527, LINC01530, LINC01531, LINC01532, LINC01533, LINC01535, LINC01537, LINC01538, LINC01539, LINC01541, LINC01543, LINC01544, LINC01545, LINC01546, LINC01547, LINC01548, LINC01549, LINC01550, LINC01551,
LINC01553, LINC01554, LINC01555, LINC01556, LINC01559, LINC01560, LINC01561, LINC01562, LINC01563, LINC01564, LINC01565, LINC01566, LINC01567, LINC01569, LINC01570, LINC01571, LINC01572, LINC01574, LINC01579, LINC01580, LINC01581, LINC01582, LINC01583, LINC01584, LINC01585,
LINC01586, LINC01587, LINC01588, LINC01589, LINC01590, LINC01591, LINC01592, LINC01593, LINC01594, LINC01595, LINC01596, LINC01597, LINC01599, LINC01600, LINC01601, LINC01602, LINC01603, LINC01605, LINC01606, LINC01607, LINC01608, LINC01609, LINC01610, LINC01611, LINC01612,
LINC01613, LINC01614, LINC01615, LINC01616, LINC01617, LINC01618, LINC01619, LINC01620, LINC01621, LINC01622, LINC01623, LINC01624, LINC01625, LINC01626, LINC01627, LINC01628, LINC01629, LINC01630, LINC01632, LINC01633, LINC01634, LINC01635, LINC01637, LINC01638, LINC01639,
LINC01640, LINC01641, LINC01643, LINC01644, LINC01645, LINC01646, LINC01647, LINC01648, LINC01649, LINC01650, LINC01651, LINC01653, LINC01654, LINC01656, LINC01657, LINC01659, LINC01661, LINC01664, LINC01665, LINC01666, LINC01667, LINC01668, LINC01670, LINC01671, LINC01672,
LINC01673, LINC01674, LINC01675, LINC01676, LINC01677, LINC01678, LINC01679, LINC01680, LINC01681, LINC01682, LINC01683, LINC01684, LINC01685, LINC01686, LINC01687, LINC01688, LINC01689, LINC01690, LINC01691, LINC01692, LINC01694, LINC01695, LINC01696, LINC01697, LINC01698,
LINC01699, LINC01700, LINC01701, LINC01702, LINC01703, LINC01704, LINC01705, LINC01706, LINC01707, LINC01708, LINC01709, LINC01710, LINC01711, LINC01712, LINC01713, LINC01714, LINC01716, LINC01717, LINC01718, LINC01719, LINC01720, LINC01721, LINC01722, LINC01723, LINC01724,
LINC01725, LINC01726, LINC01727, LINC01728, LINC01730, LINC01732, LINC01733, LINC01734, LINC01735, LINC01736, LINC01737, LINC01738, LINC01739, LINC01740, LINC01741, LINC01742, LINC01743, LINC01744, LINC01745, LINC01746, LINC01747, LINC01748, LINC01749, LINC01750, LINC01751,
LINC01752, LINC01753, LINC01754, LINC01755, LINC01756, LINC01757, LINC01758, LINC01760, LINC01761, LINC01762, LINC01763, LINC01765, LINC01766, LINC01767, LINC01768, LINC01770, LINC01772, LINC01773, LINC01774, LINC01775, LINC01776, LINC01777, LINC01778, LINC01779, LINC01780,
LINC01781, LINC01782, LINC01783, LINC01784, LINC01785, LINC01786, LINC01787, LINC01788, LINC01789, LINC01790, LINC01791, LINC01792, LINC01794, LINC01795, LINC01796, LINC01797, LINC01798, LINC01800, LINC01801, LINC01802, LINC01803, LINC01804, LINC01805, LINC01806, LINC01807,
LINC01808, LINC01809, LINC01810, LINC01811, LINC01812, LINC01813, LINC01815, LINC01816, LINC01817, LINC01818, LINC01819, LINC01820, LINC01821, LINC01822, LINC01823, LINC01824, LINC01825, LINC01826, LINC01827, LINC01828, LINC01829, LINC01830, LINC01831, LINC01832, LINC01833,
LINC01834, LINC01836, LINC01837, LINC01838, LINC01839, LINC01840, LINC01841, LINC01842, LINC01843, LINC01845, LINC01846, LINC01847, LINC01848, LINC01849, LINC01850, LINC01851, LINC01852, LINC01853, LINC01854, LINC01856, LINC01858, LINC01859, LINC01861, LINC01863, LINC01864,
LINC01865, LINC01866, LINC01867, LINC01868, LINC01870, LINC01871, LINC01872, LINC01873, LINC01874, LINC01875, LINC01876, LINC01877, LINC01878, LINC01880, LINC01881, LINC01882, LINC01883, LINC01884, LINC01885, LINC01886, LINC01887, LINC01888, LINC01889, LINC01890, LINC01891,
LINC01892, LINC01893, LINC01894, LINC01895, LINC01896, LINC01897, LINC01898, LINC01899, LINC01900, LINC01901, LINC01902, LINC01903, LINC01904, LINC01905, LINC01906, LINC01907, LINC01908, LINC01909, LINC01910, LINC01911, LINC01912, LINC01913, LINC01914, LINC01915, LINC01916,
LINC01917, LINC01919, LINC01920, LINC01922, LINC01923, LINC01924, LINC01925, LINC01926, LINC01927, LINC01928, LINC01929, LINC01930, LINC01931, LINC01932, LINC01933, LINC01934, LINC01935, LINC01936, LINC01937, LINC01938, LINC01939, LINC01940, LINC01941, LINC01942, LINC01943,
LINC01944, LINC01945, LINC01946, LINC01947, LINC01948, LINC01949, LINC01950, LINC01951, LINC01953, LINC01954, LINC01955, LINC01956, LINC01957, LINC01958, LINC01960, LINC01961, LINC01962, LINC01963, LINC01964, LINC01965, LINC01966, LINC01967, LINC01968, LINC01970, LINC01971,
LINC01972, LINC01973, LINC01975, LINC01976, LINC01977, LINC01978, LINC01979, LINC01980, LINC01981, LINC01982, LINC01983, LINC01985, LINC01986, LINC01987, LINC01988, LINC01989, LINC01990, LINC01991, LINC01992, LINC01993, LINC01994, LINC01996, LINC01997, LINC01998, LINC01999,
LINC02000, LINC02002, LINC02003, LINC02004, LINC02005, LINC02006, LINC02008, LINC02009, LINC02010, LINC02011, LINC02012, LINC02013, LINC02014, LINC02015, LINC02016, LINC02017, LINC02018, LINC02019, LINC02020, LINC02021, LINC02022, LINC02023, LINC02024, LINC02025, LINC02026,
LINC02027, LINC02028, LINC02029, LINC02030, LINC02031, LINC02032, LINC02033, LINC02034, LINC02035, LINC02037, LINC02038, LINC02039, LINC02040, LINC02041, LINC02042, LINC02043, LINC02044, LINC02045, LINC02046, LINC02047, LINC02048, LINC02049, LINC02050, LINC02051, LINC02052,
LINC02053, LINC02054, LINC02055, LINC02057, LINC02058, LINC02059, LINC02061, LINC02063, LINC02064, LINC02065, LINC02066, LINC02067, LINC02068, LINC02069, LINC02070, LINC02071, LINC02072, LINC02073, LINC02074, LINC02075, LINC02076, LINC02077, LINC02078, LINC02079, LINC02080,
LINC02082, LINC02083, LINC02084, LINC02086, LINC02087, LINC02088, LINC02089, LINC02090, LINC02091, LINC02092, LINC02093, LINC02094, LINC02096, LINC02097, LINC02098, LINC02099, LINC02100, LINC02101, LINC02102, LINC02103, LINC02104, LINC02105, LINC02106, LINC02107, LINC02108,
LINC02109, LINC02111, LINC02112, LINC02113, LINC02114, LINC02115, LINC02116, LINC02117, LINC02118, LINC02119, LINC02120, LINC02121, LINC02122, LINC02123, LINC02124, LINC02125, LINC02126, LINC02127, LINC02128, LINC02129, LINC02130, LINC02131, LINC02132, LINC02133, LINC02134,
LINC02135, LINC02136, LINC02137, LINC02138, LINC02139, LINC02140, LINC02141, LINC02142, LINC02143, LINC02144, LINC02145, LINC02146, LINC02147, LINC02148, LINC02149, LINC02150, LINC02151, LINC02152, LINC02153, LINC02154, LINC02156, LINC02157, LINC02159, LINC02160, LINC02161,
LINC02162, LINC02164, LINC02165, LINC02166, LINC02167, LINC02168, LINC02169, LINC02171, LINC02172, LINC02173, LINC02174, LINC02175, LINC02176, LINC02177, LINC02178, LINC02179, LINC02180, LINC02181, LINC02182, LINC02183, LINC02184, LINC02185, LINC02186, LINC02188, LINC02189,
LINC02190, LINC02191, LINC02192, LINC02194, LINC02195, LINC02196, LINC02197, LINC02198, LINC02199, LINC02200, LINC02201, LINC02202, LINC02203, LINC02204, LINC02205, LINC02207, LINC02208, LINC02209, LINC02210, LINC02211, LINC02212, LINC02213, LINC02214, LINC02215, LINC02216,
LINC02217, LINC02218, LINC02219, LINC02220, LINC02221, LINC02222, LINC02223, LINC02225, LINC02226, LINC02227, LINC02228, LINC02229, LINC02230, LINC02231, LINC02232, LINC02233, LINC02235, LINC02236, LINC02237, LINC02238, LINC02239, LINC02240, LINC02241, LINC02242, LINC02243,
LINC02244, LINC02245, LINC02247, LINC02248, LINC02249, LINC02250, LINC02251, LINC02252, LINC02253, LINC02255, LINC02256, LINC02258, LINC02259, LINC02260, LINC02261, LINC02262, LINC02263, LINC02264, LINC02265, LINC02266, LINC02267, LINC02268, LINC02269, LINC02270, LINC02271,
LINC02272, LINC02273, LINC02274, LINC02275, LINC02276, LINC02277, LINC02278, LINC02279, LINC02280, LINC02281, LINC02282, LINC02283, LINC02284, LINC02285, LINC02286, LINC02287, LINC02288, LINC02289, LINC02290, LINC02291, LINC02292, LINC02293, LINC02294, LINC02295, LINC02296,
LINC02297, LINC02298, LINC02299, LINC02300, LINC02301, LINC02303, LINC02304, LINC02305, LINC02306, LINC02307, LINC02308, LINC02309, LINC02310, LINC02311, LINC02312, LINC02313, LINC02314, LINC02315, LINC02316, LINC02317, LINC02318, LINC02319, LINC02320, LINC02321, LINC02322,
LINC02323, LINC02324, LINC02325, LINC02326, LINC02327, LINC02328, LINC02329, LINC02330, LINC02331, LINC02332, LINC02333, LINC02334, LINC02335, LINC02336, LINC02337, LINC02338, LINC02339, LINC02341, LINC02342, LINC02343, LINC02344, LINC02345, LINC02346, LINC02347, LINC02348,
LINC02349, LINC02350, LINC02351, LINC02352, LINC02353, LINC02354, LINC02355, LINC02356, LINC02357, LINC02358, LINC02359, LINC02360, LINC02361, LINC02362, LINC02363, LINC02364, LINC02365, LINC02366, LINC02367, LINC02368, LINC02369, LINC02370, LINC02371, LINC02372, LINC02373,
LINC02374, LINC02375, LINC02376, LINC02377, LINC02378, LINC02379, LINC02380, LINC02381, LINC02382, LINC02383, LINC02384, LINC02385, LINC02386, LINC02387, LINC02388, LINC02389, LINC02390, LINC02391, LINC02392, LINC02393, LINC02394, LINC02395, LINC02396, LINC02397, LINC02398,
LINC02399, LINC02400, LINC02401, LINC02402, LINC02403, LINC02404, LINC02405, LINC02406, LINC02408, LINC02409, LINC02410, LINC02411, LINC02412, LINC02413, LINC02414, LINC02415, LINC02416, LINC02417, LINC02418, LINC02419, LINC02420, LINC02421, LINC02422, LINC02423, LINC02424,
LINC02425, LINC02426, LINC02427, LINC02428, LINC02429, LINC02430, LINC02431, LINC02432, LINC02433, LINC02434, LINC02435, LINC02436, LINC02437, LINC02438, LINC02439, LINC02440, LINC02441, LINC02442, LINC02443, LINC02444, LINC02445, LINC02446, LINC02447, LINC02448, LINC02449,
LINC02450, LINC02452, LINC02453, LINC02454, LINC02455, LINC02456, LINC02457, LINC02458, LINC02459, LINC02460, LINC02461, LINC02462, LINC02463, LINC02464, LINC02465, LINC02466, LINC02468, LINC02469, LINC02470, LINC02471, LINC02472, LINC02473, LINC02474, LINC02475, LINC02476,
LINC02477, LINC02478, LINC02479, LINC02480, LINC02481, LINC02482, LINC02483, LINC02484, LINC02485, LINC02487, LINC02489, LINC02490, LINC02491, LINC02492, LINC02493, LINC02494, LINC02496, LINC02497, LINC02498, LINC02499, LINC02500, LINC02501, LINC02502, LINC02503, LINC02504,
LINC02505, LINC02506, LINC02507, LINC02508, LINC02509, LINC02510, LINC02511, LINC02512, LINC02513, LINC02514, LINC02515, LINC02516, LINC02517, LINC02518, LINC02519, LINC02520, LINC02521, LINC02522, LINC02523, LINC02524, LINC02525, LINC02526, LINC02527, LINC02529, LINC02530,
LINC02531, LINC02532, LINC02533, LINC02534, LINC02535, LINC02536, LINC02537, LINC02538, LINC02539, LINC02540, LINC02541, LINC02542, LINC02543, LINC02545, LINC02546, LINC02547, LINC02548, LINC02549, LINC02550, LINC02551, LINC02552, LINC02553, LINC02554, LINC02555, LINC02556,
LINC02557, LINC02558, LINC02559, LINC02560, LINC02561, LINC02562, LINC02563, LINC02564, LINC02565, LINC02566, LINC02567, LINC02568, LINC02569, LINC02570, LINC02571, LINC02572, LINC02573, LINC02574, LINC02575, LINC02576, LINC02577, LINC02578, LINC02579, LINC02580, LINC02582,
LINC02583, LINC02584, LINC02585, LINC02587, LINC02589, LINC02591, LINC02593, LINC02594, LINC02596, LINC02597, LINC02598, LINC02599, LINC02600, LINC02601, LINC02602, LINC02603, LINC02604, LINC02605, LINC02606, LINC02607, LINC02608, LINC02609, LINC02610, LINC02611, LINC02612,
LINC02613, LINC02614, LINC02615, LINC02616, LINC02617, LINC02619, LINC02620, LINC02621, LINC02622, LINC02623, LINC02624, LINC02625, LINC02626, LINC02627, LINC02628, LINC02629, LINC02630, LINC02631, LINC02632, LINC02633, LINC02635, LINC02636, LINC02637, LINC02639, LINC02640,
LINC02641, LINC02642, LINC02643, LINC02644, LINC02645, LINC02646, LINC02647, LINC02648, LINC02649, LINC02650, LINC02651, LINC02652, LINC02653, LINC02654, LINC02655, LINC02656, LINC02658, LINC02659, LINC02660, LINC02661, LINC02662, LINC02663, LINC02664, LINC02665, LINC02666,
LINC02667, LINC02668, LINC02669, LINC02670, LINC02671, LINC02672, LINC02673, LINC02674, LINC02675, LINC02676, LINC02677, LINC02678, LINC02679, LINC02680, LINC02681, LINC02682, LINC02683, LINC02684, LINC02685, LINC02686, LINC02687, LINC02688, LINC02689, LINC02690, LINC02691,
LINC02692, LINC02693, LINC02694, LINC02695, LINC02697, LINC02698, LINC02699, LINC02700, LINC02701, LINC02702, LINC02703, LINC02704, LINC02705, LINC02706, LINC02707, LINC02708, LINC02709, LINC02710, LINC02711, LINC02712, LINC02713, LINC02714, LINC02715, LINC02716, LINC02717,
LINC02718, LINC02719, LINC02720, LINC02721, LINC02722, LINC02723, LINC02724, LINC02725, LINC02726, LINC02727, LINC02728, LINC02729, LINC02730, LINC02731, LINC02732, LINC02733, LINC02734, LINC02735, LINC02736, LINC02737, LINC02739, LINC02740, LINC02741, LINC02742, LINC02743,
LINC02744, LINC02745, LINC02746, LINC02747, LINC02748, LINC02749, LINC02750, LINC02751, LINC02752, LINC02753, LINC02754, LINC02755, LINC02756, LINC02757, LINC02758, LINC02759, LINC02760, LINC02761, LINC02762, LINC02763, LINC02764, LINC02765, LINC02766, LINC02767, LINC02768,
LINC02769, LINC02770, LINC02771, LINC02772, LINC02773, LINC02774, LINC02775, LINC02777, LINC02778, LINC02779, LINC02780, LINC02781, LINC02782, LINC02783, LINC02784, LINC02786, LINC02787, LINC02788, LINC02789, LINC02790, LINC02791, LINC02792, LINC02793, LINC02794, LINC02795
